Organism: Homo sapiens
Source: Harmonizome dataset Reactome Pathways 2014
Set type: pathway

Genes (8):
SLC27A4, LCN1, SLC27A1, LCN12, LCN9, SLC27A6, APOD, LCN15

Gene set: Transport of fatty acids
Link: http://www.reactome.org/PathwayBrowser/#/R-HSA-804914
